Organism: Homo sapiens
Source: Enrichr library Rummagene signatures
Set type: gene sets mined from supplementary tables of open-access papers
Resource: https://rummagene.com/

Labelled down (124):
- ABCA4 (ATP binding cassette subfamily A member 4)
- ABCA7 (ATP binding cassette subfamily A member 7)
- ABCC2 (ATP binding cassette subfamily C member 2)
- ACSL5 (acyl-CoA synthetase long chain family member 5)
- ACTC1 (actin alpha cardiac muscle 1)
- ADCY8 (adenylate cyclase 8)
- ADGB (androglobin)
- AGBL1 (AGBL carboxypeptidase 1)
- AGXT (alanine--glyoxylate aminotransferase)
- AKAP14 (A-kinase anchoring protein 14)
- AMPH (amphiphysin)
- ANGPT2 (angiopoietin 2)
- ANKRD33B (ankyrin repeat domain 33B)
- APOBEC2 (apolipoprotein B mRNA editing enzyme catalytic subunit 2)
- ASB15 (ankyrin repeat and SOCS box containing 15)
- ASB2 (ankyrin repeat and SOCS box containing 2)
- ATP6V1G3 (ATPase H+ transporting V1 subunit G3)
- BARX1 (BARX homeobox 1)
- BCL11A (BCL11 transcription factor A)
- BCO2 (beta-carotene oxygenase 2)
- CAPN8 (calpain 8)
- CARMIL3 (capping protein regulator and myosin 1 linker 3)
- CASQ2 (calsequestrin 2)
- CASR (calcium sensing receptor)
- CCDC198 (coiled-coil domain containing 198)
- CCNA1 (cyclin A1)
- CHMP4C (charged multivesicular body protein 4C)
- COL7A1 (collagen type VII alpha 1 chain)
- CPEB4 (cytoplasmic polyadenylation element binding protein 4)
- CYP26A1 (cytochrome P450 family 26 subfamily A member 1)
- DCAKD (dephospho-CoA kinase domain containing)
- DCHS1 (dachsous cadherin-related 1)
- DDC (dopa decarboxylase)
- DNAH1 (dynein axonemal heavy chain 1)
- DSCAM (DS cell adhesion molecule)
- ENO2 (enolase 2)
- ENTPD3 (ectonucleoside triphosphate diphosphohydrolase 3)
- EPN3 (epsin 3)
- ERBB4 (erb-b2 receptor tyrosine kinase 4)
- FAM81A (family with sequence similarity 81 member A)
- FBLN7 (fibulin 7)
- FEV (FEV transcription factor, ETS family member)
- FGG (fibrinogen gamma chain)
- FGL1 (fibrinogen like 1)
- FMOD (fibromodulin)
- FOXE3 (forkhead box E3)
- GRB7 (growth factor receptor bound protein 7)
- GSC (goosecoid homeobox)
- HBZ (hemoglobin subunit zeta)
- HNF1A (HNF1 homeobox A)
- HSPB7 (heat shock protein family B (small) member 7)
- HTRA3 (HtrA serine peptidase 3)
- IGSF5 (immunoglobulin superfamily member 5)
- IL13RA2 (interleukin 13 receptor subunit alpha 2)
- KCNA5 (potassium voltage-gated channel subfamily A member 5)
- KCND2 (potassium voltage-gated channel subfamily D member 2)
- KLHDC7A (kelch domain containing 7A)
- KLHL31 (kelch like family member 31)
- KYNU (kynureninase)
- LMOD2 (leiomodin 2)
- MAB21L1 (mab-21 like 1)
- MAB21L4 (mab-21 like 4)
- MALRD1 (MAM and LDL receptor class A domain containing 1)
- MARCO (macrophage receptor with collagenous structure)
- MDGA2 (MAM domain containing glycosylphosphatidylinositol anchor 2)
- MEIG1 (meiosis/spermiogenesis associated 1)
- MGP (matrix Gla protein)
- MIS18BP1 (MIS18 binding protein 1)
- MMRN1 (multimerin 1)
- MSX1 (msh homeobox 1)
- MYBPC3 (myosin binding protein C3)
- MYH14 (myosin heavy chain 14)
- MYL2 (myosin light chain 2)
- MYO15A (myosin XVA)
- MYO18A (myosin XVIIIA)
- MYO3B (myosin IIIB)
- NEDD9 (neural precursor cell expressed, developmentally down-regulated 9)
- NKX2-8 (NK2 homeobox 8)
- NME1 (NME/NM23 nucleoside diphosphate kinase 1)
- NR4A3 (nuclear receptor subfamily 4 group A member 3)
- NXNL1 (nucleoredoxin like 1)
- OBSCN (obscurin, cytoskeletal calmodulin and titin-interacting RhoGEF)
- OR5AS1 (olfactory receptor family 5 subfamily AS member 1)
- OSGIN1 (oxidative stress induced growth inhibitor 1)
- OTC (ornithine transcarbamylase)
- OTOP1 (otopetrin 1)
- PHC3 (polyhomeotic homolog 3)
- PKIB (cAMP-dependent protein kinase inhibitor beta)
- PODXL2 (podocalyxin like 2)
- POU1F1 (POU class 1 homeobox 1)
- POU2F3 (POU class 2 homeobox 3)
- PROC (protein C, inactivator of coagulation factors Va and VIIIa)
- RAD21L1 (RAD21 cohesin complex component like 1)
- RBP7 (retinol binding protein 7)
- RNF212 (ring finger protein 212)
- RRAD (RRAD, Ras related glycolysis inhibitor and calcium channel regulator)
- RUSC2 (RUN and SH3 domain containing 2)
- SCUBE2 (signal peptide, CUB domain and EGF like domain containing 2)
- SDCBP2 (syndecan binding protein 2)
- SHISA3 (shisa family member 3)
- SLC45A3 (solute carrier family 45 member 3)
- SLC46A1 (solute carrier family 46 member 1)
- SNAP91 (synaptosome associated protein 91)
- SPNS3 (SPNS lysolipid transporter 3, sphingosine-1-phosphate (putative))
- SRL (sarcalumenin)
- SSTR2 (somatostatin receptor 2)
- STEAP3 (STEAP3 metalloreductase)
- SYT8 (synaptotagmin 8)
- SYTL3 (synaptotagmin like 3)
- TACR3 (tachykinin receptor 3)
- TECRL (trans-2,3-enoyl-CoA reductase like)
- TEX55 (testis expressed 55)
- TMEM255B (transmembrane protein 255B)
- TMPRSS4 (transmembrane serine protease 4)
- TNNC1 (troponin C1, slow skeletal and cardiac type)
- TRPC5 (transient receptor potential cation channel subfamily C member 5)
- TRPM8 (transient receptor potential cation channel subfamily M member 8)
- UBXN11 (UBX domain protein 11)
- UTS2R (urotensin 2 receptor)
- VIL1 (villin 1)
- VWF (von Willebrand factor)
- XK (X-linked Kx blood group antigen, Kell and VPS13A binding protein)
- ZBTB20 (zinc finger and BTB domain containing 20)
- ZNF488 (zinc finger protein 488)

Set: PMC5728719-elife-28415-fig2-data1.xlsx-13 Front V 15 Front DE Dn txt-Name
Study: PMC5728719
